Phenotype: delayed skin barrier formation
Species: Mus musculus
Database: Mouse Genome Informatics, Mammalian Phenotype annotations of single-gene genotypes
Description: slowed progression in the establishment of the ability of the skin to regulate water loss
Identifier: MP:0009441
Parent terms: is a abnormal skin development

Genes whose perturbation gives this phenotype (5):
- Acer1 (alkaline ceramidase 1): Acer1<tm1a(EUCOMM)Wtsi>/Acer1<tm1a(EUCOMM)Wtsi> PMID:27126290
- Aldh3a2 (aldehyde dehydrogenase family 3, subfamily A2): Aldh3a2<tm1b(EUCOMM)Wtsi>/Aldh3a2<tm1b(EUCOMM)Wtsi> PMID:27053112
- Irf6 (interferon regulatory factor 6): Irf6<clft1>/Irf6<clft1> PMID:20196077
- Nin (ninein): Nin<tm1d(EUCOMM)Hmgu>/Nin<tm1d(EUCOMM)Hmgu> PMID:30923192
- Tgm3 (transglutaminase 3, E polypeptide): Tgm3<tm1Sjo>/Tgm3<tm1Sjo> PMID:22496784
